Disease: cortisone reductase deficiency 1
Species: Homo sapiens
Database: Alliance of Genome Resources disease annotations
Description: A cortisone reductase deficiency that is characterized by failure to regenerate cortisol via the enzyme 11-beta-hydroxysteroid dehydrogenase which requires NADPH regeneration by hexose-6-phosphate dehydrogenase, resulting in ACTH-mediated adrenal hyperandrogenism. It has material basis in autosomal recessive inheritance of homozygous or compound heterozygous mutation in the hexose-6-phosphate dehydrogenase gene (H6PD) on chromosome 1p36.
Identifier: DOID:0090141
Synonyms: CORTRD1; H6PD-related condition
Parent terms: is a autosomal recessive disease; is a cortisone reductase deficiency
Evidence codes: IAGP association of genotype and phenotype

Associated genes (1):
- H6PD (hexose-6-phosphate dehydrogenase/glucose 1-dehydrogenase): implicated, IAGP
